# Stromal cells in Thymus

Organism: Homo sapiens
Source: Enrichr library Descartes Cell Types and Tissue 2021
Set type: marker genes of a cell type
Resource: https://descartes.brotmanbaty.org/bbi/human-gene-expression-during-development/

Genes (282):
AADAT, ABCF3, ACADS, ACTMAP, ADAM12, ADAM33, ADAMTS1, ADAMTS15, ADAMTS19, ADAMTS5, ADAMTSL3, ADAMTSL4, AGBL1, AGT, AMACR, ANGPTL2, ANOS1, AOX1, APCDD1, ARL1, ARMCX2, ASPN, ASTN1, ATL1, B4GALT2,
B4GALT4, BGN, BMP1, C11orf96, C16orf46, C1R, C1S, C2CD2L, C3, C6orf47, CAPN6, CBR1, CCBE1, CCDC8, CCDC80, CCN3, CD248, CDK2AP1, CERCAM, CETN2, CFAP418, CHL1, CHPF, CKAP4, CLEC11A,
CLIP3, CLMP, COL12A1, COL14A1, COL1A1, COL1A2, COL3A1, COL5A1, COL5A2, COL5A3, COL6A1, COL6A6, CRABP2, CREB3L1, CRELD2, CRMP1, CTBP1-DT, CTNNA2, CTXN1, CYB5D1, DCN, DECR2, DHRS1, DLK1, DNAH6,
DNAJC25, DNAJC30, DUSP9, E2F6, EAF1, EBF2, ELN, EMILIN1, ENPP7P6, EXOSC5, FAM227A, FBLN1, FBLN2, FBN1, FBN2, FCF1, FGF18, FGFRL1, FKBP10, FKBP14, FKBP7, FKBP9, FLNC, FMOD, FNDC1,
FOXO4, FSTL1, GALNT13, GAS1, GATA6, GCG, GFRA1, GJC1, GLUD1P3, GLYATL2, GNA11, GPC3, GPX8, GREB1, GSTM4, GXYLT2, H19, HCG11, HENMT1, HPDL, HSPA13, HSPB6, HTRA2, HTRA3, IGF2,
IGFBP5, IGHV4-59, IGSF8, IL11RA, ING2, INHA, ISLR, ITGB8, KARS1, LDLRAP1, LGALS3BP, LHX2, LINGO2, LOX, LPAR4, LRP1, LRRC32, LTBP4, LUM, LUZP2, MAGED2, MEST, METRN, METRNL, METTL1,
MEX3B, MEX3D, MFAP4, MFAP5, MFGE8, MGP, MMP14, MMP2, MRC2, MRPL32, MRPL49, MTFR1L, MXRA5, NCAM1, NCAM2, NEFH, NENF, NEUROD6, NEXMIF, NFATC4, NGRN, NLGN2, NME4, NOVA1, NR2C2AP,
NT5DC2, NTRK2, NUDT8, OBSL1, OCEL1, OCIAD1-AS1, OGN, OLFML3, OTUD1, OTX2-AS1, P3H4, P4HA2, PAX6, PCDH7, PCOLCE, PCSK1N, PCSK2, PDGFRA, PDGFRB, PDPN, PDZRN4, PFKM, PGM3, PHLDA1, PI15,
PI16, PIGW, PLAC9, PLAT, PLCB3, PLEKHH2, PLPPR5, PMP22, PNRC2, POSTN, PRRT3, PRRX1, PSENEN, PSMC3IP, PSMD10, PTPMT1, PVRIG, RAB27B, RCN1, RCN3, RNU6-920P, RNU6-97P, RTL8C, S100A6, S1PR3,
SCARA5, SDHAF1, SEMA3C, SEPTIN8, SERPINE2, SERPING1, SEZ6L2, SFRP1, SFRP2, SGSH, SLC14A2, SLC39A13, SORBS3, SOWAHC, SPAG17, SPARC, SRPX, SSC5D, SSPN, ST3GAL4, SVEP1, TADA2B, TBCAP3, TCEAL3, TCEAL9,
TENT5A, TGFB2, THBS2, THTPA, TIMP1, TKFC, TMEM115, TMEM25, TMEM39A, TMPO-AS1, TNNI3, TNS2, TRAF3IP2-AS1, TSLIG3A, TSPAN17, TSSC4, TTR, TWF1, UCHL1, UNC13A, VCAN, XKR8, ZBTB7C, ZC3H12B, ZDBF2,
ZIC1, ZNF239, ZNF503, ZNF518B, ZNF629, ZNF747, ZSCAN25
